Superior central nucleus raphe
Mus musculus (genes given as human orthologs), Harmonizome dataset Allen Brain Atlas Adult Mouse Brain Tissue Gene Expression Profiles

Set type: tissue
Association: gene-tissue associations by differential expression of gene across tissues
Measurement: gene expression by in situ hybridization

High expression (507):
SPTLC3, FAM8A1, TSSK4, AKAP8, FGD5, SPA17, NECAP1, SLC22A3, NR1H4, GATA3, SH2D1A, NAPB, OMP, CHCHD2, NME1, RBSN, RNF152, AMIGO3, NSUN4, OR2T8, PDGFRL, RUSC2, BECN1, FGFR4, ZSCAN10,
CA3, TWIST2, CA13, SLC17A8, UBL3, AMBN, AMPD3, NDUFA2, TRIM59, NANOG, ST3GAL3, GMPS, BAP1, RAB30, FAM47A, BARD1, IL1RAPL2, AP2A1, CORIN, OR13C8, WWP2, TBCD, PFKFB2, PRSS56, BCKDHB,
TESPA1, AP2M1, TPH2, PCMTD1, PPM1A, SPCS1, CLCN5, OPTN, SEC24A, GALM, DDX3X, PEX14, MAPK13, ACSL5, NDOR1, USP48, INSL6, MPDU1, ORAI1, SHOC2, RGN, ANKRD24, SYT9, PPP1R16A, PGM3,
UQCRC1, SEMA4C, KRTCAP2, CISH, LRPAP1, UBE2J1, ODF4, GIGYF1, SPAST, PCSK4, PSME1, PHLPP2, RMI1, SLC6A4, HOXA4, ATP5MC1, MCRIP1, ZNF384, VPS18, ACRBP, AURKA, BCAP31, YWHAE, GLB1L, SPRYD3,
PCDHAC1, P4HTM, AP3S2, CHRNA5, LIMS1, UBE3A, DCC, COQ4, MSTO1, RNF34, USF2, ENPP5, COPA, ACSM5, RASSF1, CACYBP, YWHAQ, MSANTD4, GLS, MTF2, ITPK1, TRMT112, CCDC32, PEG3, PPP1R3A,
ZNF706, PDCD1, PLXNB3, OMD, PPP1R3D, MYOM3, AASDHPPT, CD69, CCDC120, SACK1H, MLLT11, TSN, COLGALT1, RAB5A, CBFA2T2, SLCO3A1, LAD1, RUNX1, MNS1, SRFBP1, IPO9, DIP2C, IQCJ, LTN1, CERT1,
SH2D7, PNMA5, EEF1D, CNTN1, STARD10, ELF2, POLR3A, MVD, PSMA6, BBS4, ERMP1, CRYBA2, CGRRF1, CDH23, MRAP2, PRKN, IER3IP1, CAPZA1, SLC71A2, HCRTR1, LDHD, SLC7A13, SLC36A4, CYB5B, FBXL17,
CLIC6, ATP6V1B2, CACNB2, RPL37, PLIN3, SMAD5, SNRPD2, TRAPPC3, PALM2AKAP2, RAD51AP1, NDUFB9, CRAT, PKNOX1, IPO4, ROPN1L, AP3B1, TLE5, CTBP1, HAPLN2, SF3B2, AP5B1, SLC35G2, VPS26C, OPA1, RAB11A,
SLC39A7, HAPLN1, GLRB, DDIAS, AGMAT, HR, SCAND1, TRAPPC5, ATP6V1A, FGF19, LONP2, VSNL1, PCNP, SPTSSB, RER1, PGGHG, AMD1, PIK3R4, SOX5, TBC1D8B, SLC25A13, SMG6, OXSR1, LTAP1, GLDN,
GCH1, CLCA2, TUBGCP6, CNBD2, USO1, ERMAP, SLC5A1, SEPTIN3, GPR141, PTGER2, VPS52, RAF1, DNAJC1, ACP7, UBXN11, MAGEE1, OVGP1, MAN1B1, NAA80, MAGEE2, DNLZ, REG3A, RCAN3, TAS2R42, GCNT2,
PDCD6, PAFAH1B3, OR1L8, LYNX1, DNAJC25, SNX5, RELA, RAC2, CKLF, VPS37A, GOLGA4, AGPAT3, PHB2, MRPL54, CHD2, ETFB, AP3B2, SDF2, VDAC1, B3GNT8, AMTN, BRMS1L, PPP2R2B, FCF1, NUDT15,
PLEK2, IMMP2L, SNX33, CCNDBP1, SNAP47, APEH, CSTF2, TOR1AIP2, SERGEF, GPR61, L1CAM, FAM78B, TPMT, GJD4, YARS1, CRB1, SPG7, TM2D3, AMFR, PEPD, STARD13, B3GAT3, PDE7A, ATP6V0A1, CNTRL,
ADRM1, CCNH, PLEKHM2, CISD1, CHD5, CDYL2, PBDC1, ZFP3, PRDX2, UBP1, ENTPD2, ZC3H6, CLEC10A, S100A10, NDUFAF5, MED21, CDS2, A1BG, FAM124B, C1orf162, NDUFC1, NSUN6, ANTKMT, ETFA, EMC6,
PTPN7, NCKAP1, PTPRS, ARHGEF6, COPG1, SNX6, LOC100505767, TFF3, GDAP2, GRB7, ITGB5, F2RL2, GTF3C1, EIF5, IRX1, CD207, UTRN, GUK1, C6orf15, ARRDC3, GATA5, HAUS6, RORC, ZNF410, STARD4,
SERPINA5, EXOC1, CCDC177, DOK2, MED19, PPP1R3F, DCPS, PDILT, HTR1A, KIF26B, CXCL12, LPAR1, ZSCAN29, THTPA, ZDHHC5, JMJD4, HCAR2, DEPP1, EFR3B, SLC29A2, ZDHHC12, RIPK1, CPA5, HPS3, PDLIM2,
RPAP1, GPHN, C19orf44, RABEPK, ACOT13, FIG4, CSNK1G3, HECW1, SCRIB, KLHDC3, ALMS1, RAVER1, ACKR4, COMTD1, LEPROTL1, EMD, RNF41, SCRN1, CSTB, VAPA, HPF1, KIF5B, SH3TC1, ELMO1, CDH8,
APBA1, BLOC1S3, HPS1, FBN1, TRIM36, DDX47, CYTH2, NOP10, PDE6C, HDAC6, MKKS, PSMB2, SLC6A1, CLOCK, APBB3, CSF1, FAM163A, SLC12A3, WEE1, WDR74, MRPS31, SLC4A3, PRR5L, SRBD1, FEZ2,
YIPF1, NRIP2, BACE1, ZBTB2, TMUB2, PRKD3, ZRANB1, SCG5, PLOD1, RBM11, STMN2, CACNG1, PEBP1, CAPNS1, OR6K2, EXOC5, AIP, DENND5A, RIT2, HENMT1, USH2A, RPL26, DPYSL4, PKD1L2, PDCD1LG2,
VPS29, OSBPL5, POU2AF3, MAB21L1, ATRAID, SLC16A9, CEBPG, TSHZ2, NUPR2, CHCHD5, SRGAP3, APOC2, TMBIM1, COG5, ADAMTS2, OTOA, TAS2R7, KIF13B, RTRAF, VASH1, NUDT21, NUDT22, GPHA2, CDADC1, NPHP4,
SLC25A17, EIF2B3, NDUFA1, ZDHHC21, ABCC5, DNAJA1, COL12A1, NMRAL1, VSX2, KAT8, GABRA6, NDRG3, CCNE1, FGGY, SH3GLB2, SLC18A2, SLC38A7, TUBGCP3, FADS3, OTOR, SMS, KCNJ16, RPS10, DCST1, ZSWIM7,
SELENOT, PCSK7, CREBZF, APH1B, MTRES1, SCARB1, GPT2

Low expression (469):
HPD, GNRH1, TTC16, ADAM21, TIPE2, CCDC73, APOH, CCDC154, SCUBE1, ERP27, ENAM, EPPIN-WFDC6, MAK16, SYCP2, MMP20, RASL10A, TP63, TTC24, FOXO1, IL23A, SERPINA7, POLR1F, RGMB, TRAM1, QRFP,
KCTD13, CCDC148, PRELID2, CCDC12, ZNF638, TOMM40, SERINC4, NAT14, SPIN4, MMP10, INSM1, ICAM5, SHBG, TROAP, SCUBE2, CHRNG, CCDC33, MOB3C, ATL2, PCK2, SLC46A1, OR52J3, PCDHGA6, WFDC9, PDE7B,
FBXO48, PPIL4, CEBPE, SCGB1A1, IL7, RBM22, CPED1, HNRNPA2B1, KCNK5, CRB2, KRT39, TBX19, LTBR, CCDC122, SATB2, SMO, SELENBP1, ACR, ARSJ, CPLX3, MYBPC1, GPR63, LOC152586, IL17RD, BICDL2,
DGKI, MSTN, KRTDAP, GJA3, RBM46, ASGR2, GMEB2, XYLB, EQTN, HYCC1, PLA2G4D, RTKN2, PCDHGA5, SLC4A11, TNFRSF18, CCDC181, LYG2, SLCO2B1, CASP3, TMEM212, ATXN7, ZPLD1, SEPTIN12, NOC4L, AP1S3,
OBP2B, AP4S1, CCDC175, PCCA, DRP2, DBX2, GLRX2, PKD2, GRAP, BFSP2, TAF1C, HOXD3, CSTPP1, VASN, ERLIN2, ADGRD1, GSAP, CALHM6, TGM1, MS4A1, SP6, VWA3B, GCM1, KLC3, WWC2,
DDO, LCP2, FGF9, OR5AR1, CRTC1, PHF2, MIER2, EYA2, HK3, MANBAL, THEM5, PHF21A, PCDHA13, EMID1, CPA2, MET, IWS1, PPP1R3G, LOC728763, RAB23, TMEM132D, TSLIG3A, LRG1, ZC3H3, TEX46,
ZNF436, ING4, BAG4, TSLIG2, SLK, RRP9, MALT1, NDST3, PCGF5, CTSW, HHIPL1, FAAP24, PHRF1, HEYL, C16orf46, RASAL3, HOXC10, GNL1, MMP25, PEX11G, LPCAT2, ATP6V0D2, HRH3, COL23A1, MS4A2,
DEPDC1, CHDH, CFAP45, VEGFC, PCDH8, DHRS7B, DLC1, F11R, LIMA1, CAPG, ATP4B, CBFB, KCNK4, DOT1L, SERPINB9, ADAD1, PIGA, RAB5B, MMD, SCAMP2, GPAT2, GABRA5, OOSP2, CYP2R1, PLEC,
GRXCR1, DNAJB5, VGLL1, BRI3, TTPAL, CA7, CALB1, SLC28A1, TTC36, ST3GAL2, ALG10, LPAR4, SLC30A2, SLC35G6, HEBP1, VIPAS39, MEGF10, CREB3L4, BTBD9, ZNF775, SOST, RASL11B, IL17RA, SKA1, POLR2E,
ZDHHC18, GULP1, DRC5, CFAP90, FBXO22, TM9SF1, GSTO2, CKMT2, DNASE2B, ZNF48, WSCD2, H2AZ2, SLC66A2, DIAPH3, ZNF287, RUMY1, VSIG4, CABP5, PIEZO2, SLC25A16, PHEX, OR51T1, C19orf67, POR, TMEM86A,
ENKUR, ITPRIPL1, EDNRB, ATP6V1G3, CCND3, PRND, MMP28, RTL3, ROBO2, MBD3, SPTY2D1, PRKAA2, CSE1L, TMEM42, PCGF2, SORCS2, MAP3K5, CYSLTR2, NAGLU, SIL1, ADIPOR1, PDE8B, CXCL17, INF2, TREH,
LRP4, DHX32, CBLL1, DYNLRB2, FRS2, NMI, SPATA2L, THAP11, ZBTB37, C1orf53, F2RL3, WDR73, CPPED1, ACKR5, C9orf78, TGM4, MCOLN2, EPC2, DIRAS2, ITPRID1, TBC1D22B, DNAAF19, DNAH5, RASA3, LRRC2,
IL21R, DNAJC5B, FAM163B, SLC25A14, XPA, TRIM45, CARF, LRRC8B, IQGAP3, PSKH1, GEMIN8, MED25, PXDN, ITGB3, ITGAL, FAM90A1, RSPH6A, ARB2A, ZDHHC24, TRIM31, USP15, LAMC3, SUN5, MAP3K1, ADAM10,
ROR2, ARHGDIB, CATSPERB, AMBRA1, EBNA1BP2, RBM12, ROCK1, MPIG6B, CLEC12B, SLC4A5, COX7A1, MOCS3, ZNF335, SEH1L, SHLD2, DNAJC28, OCA2, CYTH1, RAPGEF1, IFT57, PDLIM4, EXOC3L2, PSPN, ARPC5L, ODAD2,
MBOAT2, USP30, HELZ, CCDC166, IQGAP2, MPP7, BSND, CYB5D2, USP27X, CCL13, SH2D6, RILP, TAS2R39, FAM81A, PLCH2, SLC36A3, KRCC1, NPFF, FRMD6, PGM5, CD36, MRC2, USP36, PRRG1, MICAL2,
BKGD, CD14, ZSWIM9, PIK3R6, ANKAR, DAB2, GUCD1, FAM171A1, FIRRM, GPR137C, NFATC4, MTMR3, HPSE, KRT24, DPP7, FZD1, MTG2, SP2, KIF9, SESN2, DSCC1, C1QTNF2, TMEM37, PUS3, FBXO6,
HOXB9, VCPKMT, PRKCG, PFKFB1, CNKSR1, CIZ1, RAB3GAP2, SERPINA6, PPP1R17, MTX1, CPLANE2, GDPGP1, SNRPA1, LIMD2, B3GNT2, APOA1, SAXO2, TAGLN2, MTM1, AEBP2, TP53I11, TRIM65, FKBP14, ADAMTS13, FRAT2,
CXCR3, NUP62, CTDNEP1, SLC13A4, ACAP3, PELP1, ELOVL4, PLEKHH2, PRXL2A, CEP57, KATNIP, DYTN, UNC13D, SLC41A1, DZIP1L, RALY, ITGBL1, LINGO3, THAP12, ZNF507, NPM3, WDR35, ZNF235, PRM3, CCR5,
OR1I1, FBXL8, TTC28, SF3B3, ZNF777, UHRF2, SRA1, FRMPD2, DVL2, RBM20, NOTCH1, ESCO2, UPK1A, IER5L, POGK, DESI2, CBFA2T3, NPM2, ORAI3
